Organism: Escherichia coli K-12 MG1655
Source: iModulonDB, dataset precise278
Method: independent component analysis of an RNA expression compendium
Expression variance explained: 0.21%

Member genes:
- prpB (b0331): 2-methylisocitrate lyase [Carbohydrate transport and metabolism]
- glnK (b0450): nitrogen regulator GlnK [Transcription]
- amtB (b0451): ammonia/ammonium transporter [Inorganic ion transport and metabolism]
- gltI (b0655): glutamate/aspartate ABC transporter periplasmic binding protein [Amino acid transport and metabolism]
- asnB (b0674): asparagine synthetase B [Amino acid transport and metabolism]
- potF (b0854): putrescine ABC transporter periplasmic binding protein [Inorganic ion transport and metabolism]
- rutG (b1006): pyrimidine:H(+) symporter [Nucleotide transport and metabolism]
- rutF (b1007): flavin reductase [Energy production and conversion]
- rutE (b1008): putative malonic semialdehyde reductase [Energy production and conversion]
- rutD (b1009): putative aminoacrylate hydrolase [Nucleotide transport and metabolism]
- rutC (b1010): putative aminoacrylate peracid reductase [Translation, ribosomal structure and biogenesis]
- rutB (b1011): peroxyureidoacrylate/ureidoacrylate amidohydrolase [Secondary metabolites biosynthesis, transport, and catabolism]
- rutA (b1012): pyrimidine oxygenase [Nucleotide transport and metabolism]
- chaC (b1218): glutathione-specific gamma-glutamylcyclotransferase [Inorganic ion transport and metabolism]
- ddpF (b1483): putative D,D-dipeptide ABC transporter ATP-binding subunit DdpF [Inorganic ion transport and metabolism]
- ddpD (b1484): putative D,D-dipeptide ABC transporter ATP-binding subunit DdpD [Inorganic ion transport and metabolism]
- ddpC (b1485): putative D,D-dipeptide ABC transporter membrane subunit DdpC [Amino acid transport and metabolism]
- ddpB (b1486): putative D,D-dipeptide ABC transporter membrane subunit DdpB [Amino acid transport and metabolism]
- ddpA (b1487): putative D,D-dipeptide ABC transporter periplasmic binding protein [Amino acid transport and metabolism]
- ddpX (b1488): D-alanyl-D-alanine dipeptidase [Cell wall/membrane/envelope biogenesis]
- ynfM (b1596): putative transporter YnfM [Amino acid transport and metabolism]
- asr (b1597): acid shock protein
- astE (b1744): succinylglutamate desuccinylase [Amino acid transport and metabolism]
- astB (b1745): N-succinylarginine dihydrolase [Amino acid transport and metabolism]
- astD (b1746): aldehyde dehydrogenase [Energy production and conversion]
- astA (b1747): arginine N-succinyltransferase [Amino acid transport and metabolism]
- astC (b1748): succinylornithine transaminase [Amino acid transport and metabolism]
- yeaE (b1781): methylglyoxal reductase YeaE [Function unknown]
- yeaG (b1783): protein kinase YeaG [Signal transduction mechanisms]
- yeaH (b1784): DUF444 domain-containing protein YeaH [Function unknown]
- yeaR (b1797): DUF1971 domain-containing protein YeaR [Inorganic ion transport and metabolism]
- mgrB (b1826): PhoQ kinase inhibitor [Function unknown]
- yedL (b1932): putative acetyltransferase YedL [Transcription]
- cbl (b1987): DNA-binding transcriptional activator Cbl [Transcription]
- rcnA (b2106): Ni(2(+))/Co(2(+)) exporter [Intracellular trafficking, secretion, and vesicular transport]
- hisP (b2306): lysine/arginine/ornithine ABC transporter/histidine ABC transporter, ATP binding subunit [Inorganic ion transport and metabolism]
- argT (b2310): lysine/arginine/ornithine ABC transporter periplasmic binding protein [Amino acid transport and metabolism]
- csiD (b2659): PF08943 family protein CsiD [Energy production and conversion]
- lhgO (b2660): L-2-hydroxyglutarate oxidase [Energy production and conversion]
- gabP (b2663): 4-aminobutyrate:H(+) symporter [Amino acid transport and metabolism]
- hypA (b2726): hydrogenase 3 nickel incorporation protein HypA [Function unknown]
- ygeW (b2870): putative carbamoyltransferase YgeW [Nucleotide transport and metabolism]
- yqeB (b2875): XdhC-CoxI family protein YqeB [Post-translational modification, protein turnover,and chaperones]
- yqeC (b2876): uncharacterized protein YqeC [Cell wall/membrane/envelope biogenesis]
- patA (b3073): putrescine aminotransferase [Coenzyme transport and metabolism]
- yhdW_2 (b3268_2)
- yhdX (b3269): putative ABC transporter membrane subunit YhdX [Inorganic ion transport and metabolism]
- yhdY (b3270): putative ABC transporter membrane subunit YhdY [Inorganic ion transport and metabolism]
- yhdZ (b3271): putative ABC transporter ATP-binding subunit YhdZ [Inorganic ion transport and metabolism]
- asnA (b3744): asparagine synthetase A [Nucleotide transport and metabolism]
- ntrC (b3868): DNA-binding transcriptional dual regulator NtrC [Signal transduction mechanisms]
- glnL (b3869): sensory histidine kinase NtrB [Nucleotide transport and metabolism]
- glnA (b3870): glutamine synthetase [Nucleotide transport and metabolism]
- zraP (b4002): zinc responsive, periplasmic protein with chaperone activity [Cell motility]
- fdhF (b4079): formate dehydrogenase H [Energy production and conversion]
- mgtA (b4242): Mg(2(+)) importing P-type ATPase [Inorganic ion transport and metabolism]

iModulon: NtrC+RpoN iModulon
Regulator: NtrC and RpoN
Function: Nitrogen starvation response
Category: Stress Response
Overlap with the known regulon: precision 57%, recall 67%
